Organism: Homo sapiens
Source: CellMarker 2.0
Tissue: Blood
Condition: normal

Marker genes (22):
- CSF3R (colony stimulating factor 3 receptor): reported as CD114; experiment (PMID 10082306)
- ITGAM (integrin subunit alpha M): experiment (PMID 26926492); review (PMID 30324425)
- IL-5Rα: review (PMID 30324425)
- CD48 (CD48 molecule): experiment (PMID 26926492)
- HLA-DR: experiment (PMID 26926492)
- CD69 (CD69 molecule): experiment (PMID 26926492)
- IL3RA (interleukin 3 receptor subunit alpha): reported as CD123; experiment (PMID 10082306)
- ADGRE1 (adhesion G protein-coupled receptor E1): reported as EMR1; review (PMID 30324425)
- CD81 (CD81 molecule): experiment (PMID 26926492)
- IL6R (interleukin 6 receptor): reported as CD126; experiment (PMID 10082306)
- CD44 (CD44 molecule (IN blood group)): experiment (PMID 14630612, 26926492)
- IL-3 receptor alpha subunit: experiment (PMID 14630612)
- FUT4 (fucosyltransferase 4): reported as CD15; experiment (PMID 33584717)
- CCR3 (C-C motif chemokine receptor 3): review (PMID 30324425)
- ICAM1 (intercellular adhesion molecule 1): reported as CD54; experiment (PMID 26926492)
- CD9 (CD9 molecule): experiment (PMID 33584717)
- CEACAM5 (CEA cell adhesion molecule 5): reported as CD66e; experiment (PMID 14630612)
- CSF2RA (colony stimulating factor 2 receptor subunit alpha): reported as CD116; experiment (PMID 10082306)
- IL5RA (interleukin 5 receptor subunit alpha): reported as CD125; experiment (PMID 10082306)
- IL2RA (interleukin 2 receptor subunit alpha): reported as CD25; experiment (PMID 14630612)
- IL4R (interleukin 4 receptor): reported as CD124; experiment (PMID 10082306)
- SIGLEC8 (sialic acid binding Ig like lectin 8): review (PMID 30324425)

Cell type: Eosinophil, Blood
Cell Ontology: CL:0000771
Papers: Novel technique for the direct flow cytofluorometric analysis of human basophils in unseparated blood and bone marrow, and the characterization of phenotype and peroxidase of human basophils. Cytometry 1999 (PMID 10082306) | Expression of interleukin-5- and granulocyte macrophage-colony-stimulating factor-responsive genes in blood and airway eosinophils. American journal of respiratory cell and molecular biology 2003 (PMID 14630612) | CD81 and CD48 show different expression on blood eosinophils in systemic sclerosis: new markers for disease and pulmonary inflammation?. Scandinavian journal of rheumatology 2016 (PMID 26926492) | Investigating the aetiology of adverse events following HPV vaccination with systems vaccinology. Cellular and molecular life sciences : CMLS 2019 (PMID 30324425) | Persistent Systemic Inflammation in Patients With Severe Burn Injury Is Accompanied by Influx of Immature Neutrophils and Shifts in T Cell Subsets and Cytokine Profiles. Frontiers in immunology 2021 (PMID 33584717)
